# PD226449

Organism: Homo sapiens
Source: Probes & Drugs

Targets (10):
- ALDH1A1 (aldehyde dehydrogenase 1 family member A1): biochemical pActivity 4.4
- AMPC: biochemical pActivity 5.85
- FBXO3 (F-box protein 3): biochemical pActivity 4.75
- HPGD (15-hydroxyprostaglandin dehydrogenase): biochemical pActivity 4.6
- KDM4E (lysine demethylase 4E): biochemical pActivity 4.45
- KMT2A (lysine methyltransferase 2A): biochemical pActivity 4.4
- LMNA (lamin A/C): biochemical pActivity 5.2
- MAPT (microtubule associated protein tau): biochemical pActivity 4.9
- MEN1 (menin 1): biochemical pActivity 4.4
- RORC (RAR related orphan receptor C): biochemical pActivity 4.9
